# regulation of neuron remodeling

Organism: Caenorhabditis elegans
Source: Gene Ontology annotations
Aspect: biological process
Evidence codes: IMP mutant phenotype

Any process that modulates the frequency, rate or extent of neuron remodeling.

Genes annotated directly (4):
- cdk-5 (Cyclin-dependent-like kinase 5): involved in, IMP (happens during larval development; results in development of DD neuron) PMID:21609829
- cyy-1 (Cyclin-Y): involved in, IMP (happens during larval development) PMID:21609829
- myrf-1 (Myelin regulatory factor homolog 1, N-terminal): involved in, IMP PMID:28441531
- myrf-2 (Myelin regulatory factor homolog 2, N-terminal): involved in, IMP PMID:28441531

Complexes and other annotated entities (1):
- myrf-1-myrf-2 complex: involved in, IMP PMID:28441531

Identifier: GO:1904799
Synonyms: regulation of neuron remodelling; regulation of neuronal remodeling
Parent terms: is a regulation of neuron maturation
Regulates: regulates neuron remodeling
